circadian regulation of gene expression (GO:0032922)
Danio rerio, FishEnrichr library GO Biological Process GeneRIF

Set type: genes linked to the term through PubMed papers that mention both

Genes (12):
- clocka (clock circadian regulator a)
- cry1b (cryptochrome circadian regulator 1b)
- nocta (nocturnin a)
- noctb (nocturnin b)
- nomo (nodal modulator)
- npvf (neuropeptide VF precursor)
- nr3c1 (nuclear receptor subfamily 3, group C, member 1 (glucocorticoid receptor))
- opn4.1 (opsin 4.1)
- opn4a (opsin 4a (melanopsin))
- per1b (period circadian clock 1b)
- per2 (period circadian clock 2)
- smad3a (SMAD family member 3a)
